protein binding (part 52 of 61)
Homo sapiens, Gene Ontology annotations

Binding to a protein.

Identifier: GO:0005515
Synonyms: protein amino acid binding
Parent terms: is a binding
Child terms with annotated genes: SNARE binding (98); opsonin binding (21); complement binding (25); farnesylated protein binding (1); G-protein alpha-subunit binding (31); fibronectin binding (29); p53 binding (71); opsin binding (5); dystroglycan binding (12); signaling receptor binding (1356); calmodulin binding (123); lamin binding (17); profilin binding (12); beta-catenin binding (105); cytoskeletal protein binding (962); transcription factor binding (592); Wnt-protein binding (31); growth factor binding (128); enzyme binding (2112); protein domain specific binding (603); cytokine binding (142); clathrin binding (47); cyclin binding (32); hemoglobin binding (9); GTP-dependent protein binding (24); beta-2-microglobulin binding (11); kininogen binding (2); heat shock protein binding (133); translation initiation factor binding (33); G-protein beta-subunit binding (24); G-protein gamma-subunit binding (2); haptoglobin binding (2); ubiquitin-like protein binding (112); copper-dependent protein binding (2); GTPase activating protein binding (12); apolipoprotein binding (18); very-low-density lipoprotein particle binding (5); inhibin binding (4); nodal binding (6); co-receptor binding (13); histone binding (172); identical protein binding (2226); X11-like protein binding (1); ATP-dependent protein binding (7); SMC family protein binding (1); laminin binding (25); proteoglycan binding (40); angiostatin binding (4); phosphatidylinositol 3-kinase binding (27); insulin binding (5); insulin receptor substrate binding (13); transmembrane transporter binding (148); S100 protein binding (14); alpha-catenin binding (11); gamma-catenin binding (12); dynein light chain binding (9); dynein heavy chain binding (14); dynein intermediate chain binding (37); TRAIL binding (5); SMAD binding (79)
Aspect: molecular function
Further genes annotated only to more specific terms: 1014
Evidence codes: IDA direct assay; IMP mutant phenotype; IPI physical interaction; ISS sequence or structural similarity; TAS traceable author statement

Genes annotated directly, continued:
- AZGP1: enables, IPI with UniProtKB:P0C045 PMID:16237761; IPI with PIP PMID:18930737; IPI with PRNP (occurs in nucleus) PMID:28671123; IPI with UBQLN2 PMID:32296183; 1 more
- CNOT11: enables, IPI with CNOT1 PMID:23232451; IPI with UniProtKB:Q60809 PMID:23232451; IPI with CNOT10 PMID:23232451; IPI with CNOT1 PMID:26496610; 10 more
- IGHE: enables, IPI with FCER1A PMID:10917520; IPI with FCER2 PMID:16172256
- TRAPPC5: enables, IPI with CCNDBP1 PMID:25416956; IPI with TRAPPC3 PMID:28514442; IPI with CCNDBP1 PMID:31515488; IPI with TRAPPC3 PMID:32296183; 4 more
- PPARA: enables, IPI with RXRA PMID:11915042; IPI with NR1H2 PMID:15722453; IPI with NR1H3 PMID:15722453; IPI with CHD9 PMID:16554032; 24 more
- DRAP1: enables, IPI with NFYB PMID:16189514; IPI with TAF9 PMID:16189514; IPI with TAF9B PMID:16189514; IPI with POLE3 PMID:16189514; 33 more
- FLNA: enables, IPI with RALA PMID:10051605; IPI with CDC42 PMID:10051605; IPI with RHOA PMID:10051605; IPI with RAC1 PMID:10051605; 106 more
- HLA-DRA: enables, IPI with CD4 PMID:27114505; IPI with COL2A1, HLA-DRB1 PMID:9354468
- RAVER1: enables, IPI with TOB1 (occurs in nucleus) PMID:18377426; IPI with VCL PMID:19523901; IPI with GRAP2 PMID:32296183; IPI with TOB1 (occurs in nucleus) PMID:33961781; 2 more
- C1QC (complement C1q C chain): enables, IPI with C1QBP (occurs in cell surface) PMID:28018340; IPI with ZNF534 PMID:32296183; IPI with UBQLN2 PMID:32296183
- JPH1: enables, IPI with TMEM120B PMID:32296183; IPI with GPR42 PMID:32296183; IPI with LEPROTL1 PMID:32296183; IPI with STRIT1 PMID:32296183; 9 more
- RHAG: enables, IPI with FAM209A PMID:32296183; IPI with CREB3L3 PMID:32296183; IPI with UNC93A PMID:32296183; IPI with TEX29 PMID:32296183; 1 more
- SHOX2: enables, IPI with KIF1B PMID:32814053; IPI with PRPF40A PMID:32814053; IPI with WFS1 PMID:32814053; IPI with LAMP2 PMID:32814053; 8 more
- HOXC9: enables, IPI with UniProtKB:P03120 PMID:18305892; IPI with GMNN PMID:22615398; IPI with UniProtKB:P03120 PMID:22761572; IPI with LPXN PMID:25416956; 15 more
- PLEKHG7: enables, IPI with PRKAB2 PMID:32296183; IPI with AGXT PMID:32296183; IPI with UniProtKB:A0A6Q8PF08 PMID:32814053; IPI with UniProtKB:G5E9A7 PMID:32814053; 45 more
- ZFHX2: enables, IPI with UniProtKB:A0A6Q8PF08 PMID:32814053; IPI with GPR37 PMID:32814053; IPI with MAPT PMID:32814053; IPI with GRN PMID:32814053
- GATB: enables, IPI with QRSL1 PMID:19805282; IPI with UniProtKB:Q8N1V8 PMID:28514442; IPI with QRSL1 PMID:28514442; IPI with UniProtKB:Q8N1V8 PMID:33961781; 2 more
- CD96: enables, IPI with PVR PMID:32822567; IPI with PVR PMID:33961781; IPI with PVR PMID:35922511
- FANCC (FA complementation group C): enables, IPI with FANCE PMID:12649160; IPI with SMAD4 PMID:24412244; IPI with FBXW7 PMID:24412244; IPI with UniProtKB:Q6FHY5 PMID:26871637; 5 more
- DISP1: enables, IPI with LAPTM5 PMID:25416956; IPI with WFS1 PMID:32814053
- CCDC25: enables, IPI with TRIM23 PMID:25416956; IPI with PLEKHF2 PMID:32296183
- IGDCC3: enables, IPI with WFIKKN2 PMID:32822567
- SSX7: enables, IPI with DNAAF11 PMID:32296183; IPI with LRRC45 PMID:32296183; IPI with CIB1 PMID:32296183; IPI with SERTAD1 PMID:32296183
- YIF1A: enables, IPI with ATP13A2 PMID:22645275; IPI with VAPB (occurs in endoplasmic reticulum-Golgi intermediate compartment) PMID:23736259; IPI with YIPF5 (occurs in endoplasmic reticulum-Golgi intermediate compartment) PMID:23736259; IPI with VAPA (occurs in endoplasmic reticulum-Golgi intermediate compartment) PMID:23736259; 77 more
- PSRC1: enables, IPI with KIF2A PMID:18411309; IPI with ANKRD53 PMID:26820536; IPI with MAPRE3 PMID:32296183
- ARHGAP4: enables, IPI with NCKAP1L PMID:16417406
- EP300: enables, IPI with UniProtKB:P03259 PMID:10049825; IPI with UniProtKB:P03255 PMID:10330164; IPI with UniProtKB:P03255-2 PMID:10330164; IPI with CDK2 PMID:10330164; 132 more
- GJA8: enables, IPI with TMEM72 PMID:32296183; IPI with SMIM1 PMID:32296183; IPI with UBXN8 PMID:32296183; IPI with ACKR2 PMID:32296183; 113 more
- TMEM44: enables, IPI with CLDN7 PMID:32296183; IPI with SLC66A2 PMID:32296183; IPI with ELOVL4 PMID:32296183
- CCL13: enables, IPI with CCL21 PMID:28381538; IPI with CXCL11 PMID:28381538; IPI with PF4 PMID:28381538; IPI with CXCL10 PMID:28381538; 4 more
- ZRANB3: enables, IPI with PCNA PMID:22704558; IPI with PCNA PMID:22705370; IPI with PCNA PMID:22759634
- KRTCAP3: enables, IPI with UniProtKB:Q6FHY5 PMID:32296183; IPI with FNDC9 PMID:32296183
- CACNG1: enables, IPI with UniProtKB:A8KA83 PMID:25416956; IPI with MGST3 PMID:32296183; IPI with FFAR2 PMID:32296183; IPI with MUC1 PMID:32296183; 13 more
- RAB41 (RAB41, member RAS oncogene family): enables, IPI with TCF4 PMID:25416956; IPI with REL PMID:25416956; IPI with UniProtKB:Q6FHY5 PMID:32296183; IPI with PLEKHF2 PMID:32296183; 1 more
- NUDCD2: enables, IPI with HSP90AA1 PMID:20133715; IPI with PAFAH1B1 PMID:20133715; IPI with PRMT5 PMID:23455924; IPI with FBXO24 PMID:25036637; 9 more
- DAOA: enables, IPI with DAO PMID:12364586; IPI with DAO PMID:20521334; IPI with DAO PMID:21679769; IPI with DDO PMID:37805834
- SH3GLB2: enables, IPI with SH3GLB1 PMID:11161816; IPI with MAGEA1 PMID:16189514; IPI with SH3GLB1 PMID:20562859; IPI with SH3GLB1 PMID:23414517; 24 more
- GPATCH11: enables, IPI with SDCBP PMID:25416956; IPI with ADGRB3 PMID:25416956; IPI with SDCBP PMID:32296183; IPI with DEK PMID:32296183; 2 more
- CEP70: enables, IPI with NRIP1 PMID:16189514; IPI with ZBTB16 PMID:16189514; IPI with TRIM29 PMID:16189514; IPI with KANSL1 PMID:16189514; 316 more
- DLGAP4: enables, IPI with BIN1 PMID:16275660; IPI with NCK1 PMID:17474147; IPI with PIK3R1 PMID:17474147; IPI with GRB2 PMID:17474147; 51 more
- TRMT2A: enables, IPI with MCC PMID:32296183; IPI with TLE5 PMID:32296183; IPI with MESD PMID:32296183; IPI with UniProtKB:Q6FHY5 PMID:32296183; 3 more
- RASL11A: enables, IPI with HTT PMID:32814053; IPI with ARHGEF17 PMID:33961781
- AVPI1: enables, IPI with MDFI PMID:21516116; IPI with KRTAP12-2 PMID:25416956; IPI with KRTAP10-7 PMID:25416956; IPI with KRTAP10-9 PMID:25416956; 29 more
- DDX53 (DEAD-box helicase 53): enables, IPI with DDX43 PMID:28514442; IPI with DDX43 PMID:33961781
- SNRPE: enables, IPI with UniProtKB:Q16637 PMID:10500148; IPI with GEMIN5 PMID:11714716; IPI with GEMIN6 PMID:11748230; IPI with GEMIN7 PMID:12065586; 33 more
- ZC4H2: enables, IPI with KXD1 PMID:16189514; IPI with SORBS3 PMID:25416956; IPI with ZNF250 PMID:25416956; IPI with ZNF524 PMID:25416956; 22 more
- TWNK: enables, IPI with LGALS3BP PMID:28514442; IPI with LGALS3BP PMID:33961781
- LBP: enables, IPI with PRDX4 PMID:21988832; IPI with BDNF PMID:32814053
- ADAMTS3: enables, IPI with CCBE1 PMID:24552833; IPI with UBQLN2 PMID:32296183
- NFYA: enables, IPI with ZHX1 PMID:10571058; IPI with ZHX3 PMID:12659632; IPI with ZHX2 PMID:12741956; IPI with NFYB (occurs in CCAAT-binding factor complex; occurs in nucleus) PMID:15243141; 35 more
- SLC6A4: enables, IPI with PICK1 PMID:11343649; IPI with TGFB1I1 PMID:12177201; IPI with SCAMP2 PMID:16870614; IPI with SNCA PMID:16882008; 1 more
- PRSS23: enables, IPI with SEC11C PMID:32296183
- ZNF169: enables, IPI with CCNDBP1 PMID:25416956; IPI with KRTAP10-7 PMID:25416956; IPI with CEP70 PMID:25416956; IPI with KRTAP10-6 PMID:32296183; 1 more
- CIMIP4: enables, IPI with CRX PMID:32296183; IPI with TRIM27 PMID:32296183; IPI with TRIM23 PMID:32296183; IPI with MEOX1 PMID:32296183; 4 more
- TNP1: enables, IPI with SDCBP2 PMID:25416956; IPI with SDCBP2 PMID:31515488; IPI with DVL3 PMID:32296183
- S100A7P3: enables, IPI with S100A7 PMID:32296183; IPI with S100A7A PMID:32296183; IPI with PLSCR3 PMID:32296183
- SDHAF4: enables, IPI with CYB5B PMID:32296183; IPI with UPK1B PMID:32296183; IPI with CD81 PMID:32296183
- ARL11: enables, IPI with TRIP13 PMID:16189514; IPI with TRIP13 PMID:19060904; IPI with TRIP13 PMID:31515488
- EDC3: enables, IPI with YWHAZ PMID:15161933; IPI with SFN PMID:15778465; IPI with DDX6 PMID:16364915; IPI with ZFP36 PMID:16364915; 46 more
- KIAA2013: enables, IPI with IGFBP5 PMID:32296183; IPI with TMEM60 PMID:32296183
- SPIN4: enables, IPI with SPINDOC PMID:29061846
- EYA2: enables, IPI with SIX1 PMID:19497856; IPI with SIX1 PMID:20211142; IPI with SIX1 PMID:21516116; IPI with SIX1 PMID:23435380; 29 more
- ALKBH3: enables, IPI with ASCC3 PMID:22055184; IPI with GLRX3 PMID:25416956; IPI with GOLGA2 PMID:25416956; IPI with IKZF1 PMID:25416956; 11 more
- MRAP2: enables, IPI with MC2R PMID:19329486; IPI with MRAP PMID:19329486; IPI with MRAP PMID:20371771; IPI with MC2R PMID:28298427; 5 more
- ATP1A3: enables, IPI with SKIL PMID:32814053; IPI with TCF3 PMID:32814053; IPI with ZNF20 PMID:32814053; IPI with SPIRE1 PMID:32814053; 13 more
- AZU1: enables, IPI with UniProtKB:P00974 PMID:11994286
- TXNDC2: enables, IPI with DDIT3 PMID:32296183
- VILL: enables, IPI with MAPT PMID:32814053; IPI with OPTN PMID:32814053; IPI with LITAF PMID:32814053
- TMEM62: enables, IPI with NPLOC4 PMID:33961781
- CACNA1C: enables, IPI with RIMS1 PMID:11438518; IPI with CABP1 PMID:15140941; IPI with CACNB3 PMID:18535142; IPI with CACNB1 PMID:18535142; 20 more
- TMEM208: enables, IPI with PGRMC2 PMID:32296183; IPI with STOM PMID:32296183; IPI with KCNJ6 PMID:32296183; IPI with EBP PMID:32296183; 17 more
- MRPL20: enables, IPI with OXA1L PMID:20601428
- NOP53: enables, IPI with PTEN PMID:15355975; IPI with UniProtKB:F5HGJ3 PMID:20042497; IPI with NF2 PMID:21167305; IPI with RPL11 PMID:24556985; 13 more
- LRCH3: enables, IPI with DOCK7 (occurs in filamentous actin) PMID:24255178; IPI with DOCK8 PMID:25416956; IPI with DOCK7 (occurs in filamentous actin) PMID:29467281; IPI with MYO6 PMID:29467281; 8 more
- ENAH: enables, IPI with ZYX PMID:10801818; IPI with FAT1 PMID:16979624; IPI with TERF2IP PMID:21044950; IPI with TES PMID:21278383; 2 more
- SCARF2: enables, IPI with FYN PMID:17474147; IPI with NCK1 PMID:17474147; IPI with FYN PMID:40205054
- PNLIPRP2: enables, IPI with EDC3 PMID:33961781; IPI with EDC3 PMID:40205054
- CTSD (cathepsin D): enables, IPI with APP PMID:17112520; IPI with GRN PMID:28493053; IPI with UniProtKB:I6L9I8 PMID:32814053; IPI with WWP2 PMID:32814053; 19 more
- UBE2G2: enables, IPI with AMFR PMID:16407162; IPI with AMFR PMID:17681147; IPI with AUP1 PMID:21127063; IPI with AUP1 PMID:21857022; 8 more
- REX1BD (required for excision 1-B domain containing): enables, IPI with MDFI PMID:16189514; IPI with MDFI PMID:19060904; IPI with MAGEA6 PMID:32296183; IPI with MAGEA11 PMID:32296183; 11 more
- CHRNG: enables, IPI with KRTAP10-7 PMID:25416956; IPI with KRTAP10-8 PMID:25416956; IPI with KRTAP10-9 PMID:25416956; IPI with KRT31 PMID:25416956; 30 more
- PGBDF: enables, IPI with VWC2L PMID:32296183; IPI with KRT34 PMID:32296183; IPI with KRTAP10-5 PMID:32296183; IPI with KRTAP10-8 PMID:32296183; 5 more
- TBX21 (T-box transcription factor 21): enables, IPI with GATA3 PMID:15662016; IPI with SP1 PMID:17075044; IPI with GATA3 PMID:17075044; IPI with EP300 PMID:17075044; 2 more
- B4GALT6: enables, IPI with MAN2A2 PMID:33961781
- MAP2K4: enables, IPI with TRIB1 (part of regulation of MAPK cascade) PMID:15299019; IPI with MAPK8 PMID:16533805; IPI with MAPK9 PMID:21900206; IPI with MAPK8 PMID:32707033; 6 more
- TACR3 (tachykinin receptor 3): enables, IPI with TAC1 PMID:12716968; IPI with TAC3 PMID:12716968; IPI with TAC3 PMID:23597562
- RAD51AP1: enables, IPI with RAD51 PMID:16990250; IPI with RAD51 PMID:17996710; IPI with RAD51 PMID:17996711; IPI with DMC1 PMID:17996711; 13 more
- HSPB1: enables, IPI with DAXX PMID:11003656; IPI with CRYAA PMID:12601044; IPI with CRYAB PMID:12601044; IPI with HSPB8 PMID:14594798; 227 more
- GRINA: enables, IPI with TIAL1 PMID:32296183; IPI with FMO1 PMID:32296183; IPI with KRTAP6-2 PMID:32296183; IPI with KRTAP19-5 PMID:32296183; 3 more
- ANAPC11: enables, IPI with CYSRT1 PMID:32296183; IPI with FRS3 PMID:32296183; IPI with PRKAB2 PMID:32296183; IPI with GPANK1 PMID:32296183; 26 more
- LZTFL1: enables, IPI with BBS9 (occurs in motile cilium; occurs in cytoplasm) PMID:22072986; IPI with SDCBP PMID:25416956; IPI with NTAQ1 PMID:25416956; IPI with BBS9 (occurs in motile cilium; occurs in cytoplasm) PMID:27173435; 11 more
- ZNF471: enables, IPI with BANP PMID:31515488; IPI with BANP PMID:38169650
- CNTN2: enables, IPI with APP PMID:32814053
- PDE6G: enables, IPI with UniProtKB:P62994 PMID:16357825; IPI with UniProtKB:Q63787 PMID:16357825; IPI with UniProtKB:Q8R511 PMID:16357825; IPI with UniProtKB:Q9QY17 PMID:16357825; 4 more
- AFDN: enables, IPI with SRC PMID:17491594; IPI with JAM3 (occurs in endothelial cell of umbilical vein) PMID:19461049; IPI with SH3BP1 PMID:22891260; IPI with DBN1 (occurs in adherens junction) PMID:23750010; 11 more
- YPEL5: enables, IPI with RANBP10 PMID:20580816; IPI with RANBP9 PMID:20580816; IPI with TRAF5 PMID:32296183; IPI with GSC2 PMID:32296183; 8 more
- DGCR6L: enables, IPI with UniProtKB:P14079 PMID:22458338; IPI with DEUP1 PMID:25416956; IPI with KRT31 PMID:25416956; IPI with LZTS2 PMID:25416956; 20 more
- RAB33B: enables, IPI with SGSM2 PMID:21808068; IPI with RIC1 PMID:23091056; IPI with ATG16L1 PMID:32296183; IPI with SIAH1 PMID:32296183; 7 more
- CENPV: enables, IPI with UniProtKB:G5E9A7 PMID:32814053; IPI with DNALI1 PMID:32814053; IPI with KLF11 PMID:32814053; IPI with HTRA2 PMID:32814053; 15 more
- AMIGO2 (adhesion molecule with Ig like domain 2): enables, IPI with CACNA1A PMID:21078624; IPI with TMED8 PMID:32296183
- ARRDC4: enables, IPI with AVPR2 PMID:23236378
- KRTAP5-3: enables, IPI with CYSRT1 PMID:32296183; IPI with RAMP3 PMID:32296183; IPI with GLRX3 PMID:32296183; IPI with NOTCH2NLC PMID:32296183; 38 more
- MORF4L1: enables, IPI with MRGBP PMID:12963728; IPI with MRFAP1 PMID:14506250; IPI with MRGBP PMID:15647280; IPI with MRFAP1L1 PMID:16189514; 111 more
- POC5: enables, IPI with CETN3 PMID:25416956; IPI with CETN2 PMID:25416956; IPI with CETN1 PMID:25416956; IPI with FAM161A PMID:25416956; 31 more
- ZPR1: enables, IPI with UniProtKB:Q16637 PMID:11283611
- PEX26: enables, IPI with PEX19 PMID:15713480; IPI with SUFU PMID:16189514; IPI with PEX1 PMID:16257970; IPI with PEX19 PMID:16763195; 37 more
- M6PR: enables, IPI with GGA3 PMID:11387475; IPI with VPS35 PMID:27385586; IPI with KTN1 PMID:32296183; IPI with GIMAP5 PMID:32296183; 5 more
- DNAI3: enables, IPI with ACTR2 PMID:32128961
- GTF2H3: enables, IPI with UniProtKB:Q6P1K8 PMID:24981860; IPI with UniProtKB:Q6P1K8 PMID:25416956; IPI with UniProtKB:Q6P1K8 PMID:28514442; IPI with UniProtKB:Q6P1K8 PMID:33961781; 3 more
- CNTFR: enables, IPI with CRLF1 PMID:10966616; IPI with CLCF1 PMID:16782820; IPI with CNTF PMID:18775332; IPI with UniProtKB:Q8IVG9 PMID:19386761; 8 more
- SPO11: enables, IPI with UniProtKB:Q5Q0E6 PMID:26917763; IPI with TCF4 PMID:32296183
- STK10: enables, IPI with PLK1 PMID:12639966; IPI with MSN PMID:19255442
- FAM110C: enables, IPI with AKT1 PMID:19698782; IPI with UniProtKB:P31750 (occurs in cell cortex) PMID:19698782; IPI with CSNK1E PMID:21988832; IPI with CSNK1E PMID:23455922; 2 more
- VSIG8: enables, IPI with IRAK4 PMID:28514442; IPI with IRAK4 PMID:33961781
- ZSWIM3: enables, IPI with TRAF2 PMID:32296183; IPI with CCDC57 PMID:32296183; IPI with GMCL1 PMID:32296183
- LHX8: enables, IPI with KLF3 PMID:25416956; IPI with LDB1 PMID:25416956; IPI with NUTM1 PMID:25416956; IPI with SCYL3 PMID:25416956; 37 more
- NAT9: enables, IPI with EEF1E1 PMID:21516116; IPI with EEF1E1 PMID:25416956
- APOL6: enables, IPI with RGS13 PMID:32296183; IPI with CCN3 PMID:32296183; IPI with FNTB PMID:32296183; IPI with KRTAP10-8 PMID:32296183; 4 more
- MACO1: enables, IPI with POTEB3 PMID:32296183; IPI with MEI4 PMID:32296183; IPI with NOTCH2NLC PMID:32296183; IPI with CCN3 PMID:32296183; 17 more
- CASP4: enables, IPI with CTSG PMID:29077095; IPI with SERPINB1 PMID:30692621; IPI with ARHGAP44 PMID:33961781
- PCGF6 (polycomb group ring finger 6): enables, IPI with CBX4 PMID:21282530; IPI with CBX7 PMID:21282530; IPI with CBX8 PMID:21282530; IPI with RING1 PMID:22493164; 16 more
- RAC2: enables, IPI with PLD2 PMID:22106281; IPI with TIPE2 PMID:22949657; IPI with ARFIP2 PMID:32296183; IPI with HDAC7 PMID:32296183; 2 more
- CCDC107: enables, IPI with TNF PMID:32296183; IPI with SLC35B1 PMID:32296183; IPI with GRM2 PMID:32296183; IPI with ADIPOQ PMID:32296183; 2 more
- MGME1: enables, IPI with PICK1 PMID:32296183; IPI with DCDC2 PMID:32296183
- FASTKD1 (FASTK mitochondrial RNA regulator 1): enables, IPI with KIF1B PMID:32814053; IPI with WFS1 PMID:32814053; IPI with NEFL PMID:32814053; IPI with P4HB PMID:32814053; 7 more
- NTRK2: enables, IPI with UniProtKB:Q03114 PMID:17341134; IPI with EGFR PMID:24658140; IPI with EGFR PMID:31980649; IPI with NTRK3 PMID:35384245; 3 more
- ALCAM: enables, IPI with LGALS1 PMID:24945728; IPI with LGALS3 PMID:24945728; IPI with CD6 PMID:24945728; IPI with CD6 PMID:26146185; 6 more
- RFK: enables, IPI with TNFRSF1A PMID:19641494; IPI with CNTLN PMID:32296183
- UCHL5: enables, IPI with HAUS7 PMID:11163772; IPI with PSMA6 (occurs in nucleus; occurs in cytoplasm) PMID:16990800; IPI with PSMD2 (occurs in nucleus; occurs in cytoplasm) PMID:16990800; IPI with ADRM1 (occurs in nucleus; occurs in cytoplasm) PMID:16990800; 46 more
- POLR2J3 (RNA polymerase II subunit J3): enables, IPI with VPS37C PMID:32296183; IPI with POLR1C PMID:32296183; IPI with TTC23 PMID:32296183; IPI with ATPAF2 PMID:32296183; 2 more
- MMP2: enables, IPI with TIMP2 PMID:12032297; IPI with COL5A1 PMID:20979576; IPI with SCUBE3 PMID:21441952; IPI with PCSK9 PMID:25613181; 9 more
- RNF31: enables, IPI with ATXN1 PMID:16713569; IPI with RBCK1 PMID:17006537; IPI with SHARPIN PMID:21455173; IPI with RBCK1 PMID:21455180; 51 more
- ZNF398: enables, IPI with AIRIM PMID:21516116; IPI with CLK2 PMID:25416956; IPI with MFAP1 PMID:25416956; IPI with ZNF783 PMID:25416956; 32 more
- WDR12: enables, IPI with PES1 PMID:16043514; IPI with PES1 (occurs in nucleus) PMID:16043514; IPI with BOP1 PMID:16043514; IPI with PES1 PMID:16738141; 12 more
- HEATR9: enables, IPI with HEMK1 PMID:32296183
- PPP5C: enables, IPI with PPP2R1A PMID:11504734; IPI with ESR1 PMID:14764652; IPI with ESR2 PMID:14764652; IPI with HSP90AB1 PMID:16531226; 29 more
- GNB2: enables, IPI with ATXN10 PMID:16498633; IPI with HTT PMID:17500595; IPI with SCN8A PMID:26900580; IPI with GNAI2, GNG2 PMID:28219978; 35 more
- MT-ATP6: enables, IPI with DNAJC30 PMID:30318146
- GDPD5: enables, IPI with PEX5 PMID:25416956; IPI with SIAH1 PMID:25416956; IPI with CLINT1 PMID:26871637
- XAGE3: enables, IPI with HTT PMID:23275563; IPI with GMCL1 PMID:28514442; IPI with GMCL1 PMID:31515488; IPI with LCE2C PMID:32296183; 3 more
- STAT4: enables, IPI with LAMTOR5 PMID:22740693; IPI with KLF11 PMID:32814053; IPI with NUP58 PMID:32814053
- PRX: enables, IPI with NCK1 PMID:17474147; IPI with TERF2IP PMID:21044950
- PTPN7: enables, IPI with MAPK1 PMID:10415025; IPI with UniProtKB:P47811 PMID:10415025; IPI with UniProtKB:P47811 PMID:12583813; IPI with MAPK1 PMID:12592337; 3 more
- ZNF778: enables, IPI with KRTAP10-7 PMID:25416956; IPI with CYB5R2 PMID:32296183
- DOCK8: enables, IPI with MYD88 PMID:22581261; IPI with LRCH2 PMID:24255178; IPI with LRCH1 PMID:24255178; IPI with UniProtKB:A8K900 PMID:25416956; 31 more
- F8A1: enables, IPI with HTT PMID:29466333; IPI with HTT PMID:32814053; IPI with HTT PMID:33961781; IPI with HTT PMID:35853002
- GIMAP7: enables, IPI with GIMAP7 PMID:23454188; IPI with GIMAP2 PMID:23454188
- ARMC7: enables, IPI with CPSF6 PMID:16189514; IPI with KCTD13 PMID:16189514; IPI with TRIM27 PMID:25416956; IPI with TCF4 PMID:25416956; 79 more
- DOK2: enables, IPI with POT1 PMID:21044950; IPI with YES1 PMID:32296183; IPI with TXK PMID:32296183
- ERVH48-1: enables, IPI with SLC1A5 PMID:23492904
- KCTD21: enables, IPI with PPL PMID:32296183; IPI with UFM1 PMID:32296183; IPI with LONRF1 PMID:32296183; IPI with CRLF3 PMID:32296183; 6 more
- C5: enables, IPI with CFHR1 PMID:19528535; IPI with UniProtKB:Q91132 PMID:21217642; IPI with CREB3L1 PMID:25416956; IPI with NEMP1 PMID:32296183; 10 more
- LGALS9C: enables, IPI with PLSCR1 PMID:25416956; IPI with DAB1 PMID:25416956; IPI with RBPMS PMID:25416956; IPI with CYSRT1 PMID:32296183; 25 more
- AKAP7: enables, IPI with SPA17 PMID:25416956; IPI with UniProtKB:Q6DHZ2 PMID:25416956; IPI with CEP76 PMID:25416956; IPI with ROPN1 PMID:25416956; 9 more
- LRRC41: enables, IPI with CYSRT1 PMID:32296183; IPI with KRT34 PMID:32296183; IPI with KRT31 PMID:32296183; IPI with KRTAP6-2 PMID:32296183; 3 more
- NHP2: enables, IPI with HMBOX1 (part of telomerase activity; part of telomere maintenance via telomerase) PMID:23685356; IPI with NOP10 (occurs in nucleus) PMID:25416956; IPI with NOP10 (occurs in nucleus) PMID:25910212; IPI with NOP10 (occurs in nucleus) PMID:30021884; 4 more
- APBB1: enables, IPI with CLSTN1 PMID:12972431; IPI with APP PMID:16049941; IPI with EGFR PMID:16273093; IPI with ERBB2 PMID:16273093; 28 more
- GATA4: enables, IPI with NKX2-5 (occurs in nucleus) PMID:10075728; IPI with TBX5 PMID:12845333; IPI with HEYL PMID:15485867; IPI with UniProtKB:Q9QUS4 PMID:15485867; 10 more
- HOMER3: enables, IPI with PAX6 PMID:16098226; IPI with FRYL PMID:16189514; IPI with DYNLL2 PMID:16189514; IPI with FAT1 PMID:16979624; 109 more
- CSDE1 (cold shock domain containing E1): enables, IPI with HID1 PMID:25416956; IPI with FAM9B PMID:25416956; IPI with EIF4ENIF1 PMID:27342281; IPI with HID1 PMID:32296183
- RIC8A: enables, IPI with UBQLN1 PMID:16189514; IPI with UBQLN1 PMID:16713569; IPI with UBQLN1 PMID:21516116; IPI with GNAI1 PMID:21988832; 18 more
- MRAS: enables, IPI with SHOC2 PMID:25137548; IPI with SHOC2 PMID:35768504; IPI with SHOC2 PMID:35830882; IPI with SHOC2 PMID:35831509; 1 more
- IKBKB: enables, IPI with RELA PMID:10521409; IPI with MAP3K14 PMID:10733566; IPI with NFKB1 PMID:11297557; IPI with CHUK PMID:11971985; 115 more
- COQ8A: enables, IPI with RABAC1 PMID:16189514; IPI with AGTRAP PMID:25416956; IPI with TMEM239 PMID:25416956; IPI with LDAF1 PMID:25416956; 62 more
- ALDH18A1: enables, IPI with AGTRAP PMID:25416956; IPI with CMTM5 PMID:25416956; IPI with COQ9 PMID:32296183; IPI with DARS2 PMID:32296183
- BLTP3B: enables, IPI with UniProtKB:Q63635 PMID:20163565; IPI with VPS52 PMID:20163565
- DNAJC2: enables, IPI with UniProtKB:P0C0S8 PMID:21179169; IPI with HSPA14 PMID:33961781; IPI with HSPA14 PMID:35271311; IPI with HSPA14 PMID:40205054
- ZNF827: enables, IPI with MTA2 PMID:25150861; IPI with CHD4 PMID:25150861; IPI with RBBP7 PMID:25150861; IPI with GATAD2B PMID:25150861; 6 more
- EGFR: enables, IPI with NCK2 PMID:10026169; IPI with NCK1 PMID:10026169; IPI with GRB2 PMID:10026169; IPI with GRB2 PMID:10229072; 567 more
- HAGH: enables, IPI with TERF2IP PMID:21044950; IPI with UniProtKB:P31941 PMID:32296183
- KIAA0232: enables, IPI with ASPNAT PMID:28514442; IPI with ASPNAT PMID:33961781
- VMP1: enables, IPI with TJP1 PMID:17724469; IPI with TP53INP2 PMID:19056683; IPI with BECN1 PMID:23316280; IPI with SLN, ATP2A1, ATP2A2, PLN PMID:28890335; 7 more
- SIGLEC15: enables, IPI with CD33 PMID:32822567; IPI with MAG PMID:32822567; IPI with SIGLEC9 PMID:32822567
- RPS3A: enables, IPI with UniProtKB:Q8VI75 PMID:11823430; IPI with HSP90AA1 PMID:16169070; IPI with UniProtKB:P19712-PRO_0000038050 PMID:24965446; IPI with HSP90AA1 PMID:25416956; 5 more
- MADD: enables, IPI with PTPRN PMID:16273344; IPI with POT1 PMID:21044950; IPI with TNFRSF1A PMID:9115275
- PXYLP1: enables, IPI with B3GAT3 PMID:24425863; IPI with ADCY9 PMID:33961781
- RARA: enables, IPI with RXRB PMID:16189514; IPI with RXRG PMID:16189514; IPI with NCOA1 PMID:16456540; IPI with NCOA3 PMID:16456540; 73 more
- MFSD11 (major facilitator superfamily domain containing 11): enables, IPI with GJB3 PMID:32296183; IPI with PVR PMID:32296183; IPI with GJA8 PMID:32296183; IPI with FXYD3 PMID:32296183; 2 more
- SCGB1D1: enables, IPI with FFAR2 PMID:32296183; IPI with OPRM1 PMID:32296183; IPI with FAM209A PMID:32296183; IPI with CREB3L1 PMID:32296183; 3 more
- SIM2: enables, IPI with PTGES3 PMID:25036637; IPI with PRKN PMID:32814053; IPI with PTGES3 PMID:35914814
- VGLL2: enables, IPI with TEAD3 PMID:25416956
- CKB: enables, IPI with ASB9 PMID:16189514; IPI with ASB9 PMID:19060904; IPI with UniProtKB:Q03463-PRO_0000278738 PMID:19264780; IPI with CUL3 PMID:21145461; 10 more
- PLBD2: enables, IPI with SCN3B PMID:32296183
- SERPINA4: enables, IPI with FKBP14 PMID:28514442; IPI with CANX PMID:33961781; IPI with FKBP14 PMID:33961781; IPI with CANX PMID:40205054; 1 more
- JUND: enables, IPI with HINFP PMID:17577209; IPI with FOS PMID:20102225; IPI with UniProtKB:P0C746 PMID:20102225; IPI with ATF2 PMID:20102225; 31 more
- SCML2: enables, IPI with CDK2 PMID:24358021; IPI with CDKN1A PMID:24358021; IPI with CDKN1B PMID:24358021; IPI with SRGAP2B PMID:32296183; 5 more
- RPS6: enables, IPI with HSP90AB1 PMID:16314389; IPI with NCBP1 PMID:18423201; IPI with UPF1 PMID:19417104; IPI with PASK PMID:21418524; 7 more
- ERAS: enables, IPI with TLX3 PMID:32296183; IPI with MYO15B PMID:32296183
- ULK3: enables, IPI with SUFU PMID:20643644; IPI with CDC37 PMID:25036637; IPI with FKBP5 PMID:32707033; IPI with CDC37 PMID:32707033; 1 more
- SLC5A12: enables, IPI with MPDZ PMID:36115835; IPI with DLG4 PMID:36115835; IPI with TJP1 PMID:36115835; IPI with DLG1 PMID:36115835; 15 more
- GOT1L1: enables, IPI with GRID2IP PMID:36115835; IPI with MPDZ PMID:36115835; IPI with DLG4 PMID:36115835; IPI with APBA1 PMID:36115835; 17 more
- SSTR3 (somatostatin receptor 3): enables, IPI with UniProtKB:O55164 PMID:19071123; IPI with MPDZ PMID:19071123; IPI with SSTR2 (occurs in membrane; occurs in plasma membrane) PMID:22651821; IPI with APP PMID:32814053; 2 more
- NFIX: enables, IPI with STAT3 PMID:21953450; IPI with QRICH1 PMID:25416956; IPI with ZNF614 PMID:25416956; IPI with UniProtKB:A0A0S2Z4H3 PMID:26871637; 2 more
- EEF2KMT: enables, IPI with PRTFDC1 PMID:16189514; IPI with FAM86B2 PMID:23349634; IPI with UniProtKB:Q9NVL1 PMID:23349634; IPI with EEF2 PMID:25231979; 14 more
- THAP8 (THAP domain containing 8): enables, IPI with TFIP11 PMID:25416956; IPI with TFIP11 PMID:31515488; IPI with NMI PMID:32296183
- PTGER4: enables, IPI with FEM1A PMID:16424369
- INSIG2: enables, IPI with UniProtKB:P97260 PMID:12242332; IPI with SCAP PMID:17428920; IPI with RNF5 PMID:25416956; IPI with NEMP1 PMID:32296183; 36 more
- TPH1: enables, IPI with DNAJC12 PMID:28514442; IPI with PSTPIP1 PMID:32296183; IPI with GORASP2 PMID:32296183; IPI with ZMYM6 PMID:32814053; 3 more
- C11orf87: enables, IPI with KRTAP5-9 PMID:25416956; IPI with KRTAP10-5 PMID:25416956; IPI with KRTAP10-8 PMID:25416956; IPI with KRTAP10-9 PMID:25416956; 18 more
- TMEM88: enables, IPI with UniProtKB:P51141 (occurs in plasma membrane; occurs in cytoplasm) PMID:26359454; IPI with DVL3 (occurs in plasma membrane; occurs in cytoplasm) PMID:26359454; IPI with TMEM218 PMID:32296183; IPI with C2CD2L PMID:32296183; 9 more
- MBD2: enables, IPI with GATAD2A PMID:12183469; IPI with GATAD2A PMID:16415179; IPI with HDAC1, HDAC2, SIN3A, SPHK2 PMID:19729656; IPI with UniProtKB:Q16637 PMID:21653829; 5 more
- TMEM243: enables, IPI with TMPRSS2 PMID:32296183; IPI with GPR37L1 PMID:32296183; IPI with CD74 PMID:32296183; IPI with CD79A PMID:32296183; 37 more
- FILIP1L: enables, IPI with SMTN PMID:32296183
- DDX24 (DEAD-box helicase 24): enables, IPI with CSNK2A1 PMID:22113938; IPI with CSNK2A1 PMID:32707033; IPI with CSNK2A1 PMID:35271311
- KCNJ11: enables, IPI with ANK2 PMID:19805355; IPI with ABCC8 PMID:19805355; IPI with EXOSC8 PMID:32296183
- NSMAF: enables, IPI with VASP PMID:17599063; IPI with ACTB PMID:17599063; IPI with GABARAP PMID:20562859; IPI with GABARAPL1 PMID:20562859; 5 more
- TRAM1L1: enables, IPI with BSCL2 PMID:32296183; IPI with PLPP2 PMID:32296183; IPI with ASGR2 PMID:32296183; IPI with CD79A PMID:32296183; 21 more
- ZC3H12A: enables, IPI with AHSP PMID:16189514; IPI with BTRC PMID:21900206; IPI with IRAK2 PMID:21903422; IPI with SMAD3 PMID:21988832; 14 more
- STEEP1: enables, IPI with HAT1 PMID:32296183; IPI with UniProtKB:Q4G0R1 PMID:32296183; IPI with KIF9 PMID:32296183; IPI with RPRD1B PMID:32296183
- ACYP2: enables, IPI with SULT2B1 PMID:25416956; IPI with CREBZF PMID:25416956
- STAMBPL1: enables, IPI with RNF32 PMID:21163940; IPI with RAB2A PMID:21516116; IPI with TRIM27 PMID:25416956; IPI with TCF4 PMID:25416956; 26 more
- METTL23: enables, IPI with UGGT2 PMID:23349634; IPI with UGGT1 PMID:23349634
- APOBEC3H: enables, IPI with AGO3 PMID:22915799; IPI with AGO2 PMID:22915799; IPI with AGO1 PMID:22915799
- CBR1: enables, IPI with CBR3 PMID:26496610; IPI with CBR3 PMID:28514442; IPI with CBR3 PMID:33961781
- GNGT1 (G protein subunit gamma transducin 1): enables, IPI with UniProtKB:Q8WWA6 PMID:25416956; IPI with GNAS PMID:25733868; IPI with GNAI1 PMID:25733868; IPI with UniProtKB:G5E9M4 PMID:32296183; 4 more
- MYDGF: enables, IPI with SGTA PMID:25416956; IPI with EIF3F PMID:32296183; IPI with LDB2 PMID:32296183; IPI with SGTA PMID:32296183; 10 more
- HCN1: enables, IPI with UniProtKB:Q4ACU6-1 PMID:26966193; IPI with C3 PMID:33961781; IPI with HCN4 PMID:33961781; IPI with C3 PMID:37207277; 13 more
- RILP: enables, IPI with RAB7A PMID:15933719; IPI with VPS36 PMID:17010938; IPI with SNF8 PMID:17010938; IPI with SNF8 PMID:17959629; 11 more
- NCOA3: enables, IPI with MMS19 PMID:11279242; IPI with ESR1 PMID:11353774; IPI with UniProtKB:P45481 PMID:11823864; IPI with IKBKB PMID:11971985; 19 more
- TEDC2: enables, IPI with KRTAP10-7 PMID:25416956; IPI with KRTAP10-9 PMID:25416956; IPI with NOTCH2NLA PMID:25416956; IPI with KRT27 PMID:32296183; 3 more
- DNAAF4: enables, IPI with ESR1 PMID:19423554; IPI with STUB1 PMID:19423554; IPI with GABARAP PMID:20562859; IPI with GABARAPL2 PMID:20562859; 10 more
- ARRDC3: enables, IPI with ITGB4 (occurs in cell trailing edge) PMID:20603614; IPI with ADRB2 PMID:23208550; IPI with NEDD4 PMID:23208550; IPI with WWP2 PMID:23236378; 62 more
- TRAPPC2B: enables, IPI with ENO1 PMID:11134351
- MMD: enables, IPI with GAST PMID:32296183; IPI with MS4A1 PMID:32296183; IPI with CYP4F2 PMID:32296183; IPI with ARL13B PMID:32296183; 15 more
- TCEAL8: enables, IPI with CCDC24 PMID:32296183; IPI with COMMD1 PMID:32296183; IPI with CD209 PMID:32296183; IPI with KIF1B PMID:32814053; 6 more
- C14orf180: enables, IPI with HAS3 PMID:32296183; IPI with EBAG9 PMID:32296183; IPI with MGST3 PMID:32296183; IPI with CD74 PMID:32296183; 40 more
- CCDC197: enables, IPI with C1orf216 PMID:25416956; IPI with LCA5L PMID:32296183; IPI with KRT75 PMID:32296183; IPI with KRT3 PMID:32296183; 14 more
- STAU1: enables, IPI with RPLP0 PMID:15121898; IPI with RPLP0 PMID:15303970; IPI with RPL7A PMID:15303970; IPI with UPF1 PMID:15680326; 32 more
- CTSO: enables, IPI with PRKCA PMID:32814053; IPI with YWHAG PMID:32814053; IPI with SETDB1 PMID:32814053; IPI with LMO3 PMID:32814053; 1 more
